GO Biological Process 2018
Organism: Caenorhabditis elegans
Source: WormEnrichr
Each entry lists genes annotated to a Gene Ontology biological process.

## regulation of cell cycle G1/S phase transition (GO:1902806)
Genes: cki-2, cki-1, psme-3, lin-35, cyd-1

## peptidyl-tyrosine dephosphorylation (GO:0035335)
Genes: F13D11.3, ZK757.2, clr-1, F26A3.4, C04F12.8

## microtubule polymerization (GO:0046785)
Genes: nud-2, ptl-1, cls-2, tbg-1, zyg-9, tppp-1

## mitotic sister chromatid separation (GO:0051306)
Genes: hcp-2, sep-1, ify-1, cls-2, tofu-6, smo-1, top-2

## establishment of meiotic spindle orientation (GO:0051296)
Genes: dhc-1, unc-116, lin-5, cmd-1, aspm-1

## negative regulation of cGMP-mediated signaling (GO:0010754)
Genes: tax-4, pde-5, cng-1, pde-1, tax-2

## sensory processing (GO:0050893)
Genes: pkc-1, gcy-28, cng-1, scd-2, glc-3, hen-1

## meiotic sister chromatid cohesion (GO:0051177)
Genes: san-1, coh-4, coh-3, bub-1, scc-3, evl-14, rec-8, tim-1

## DNA catabolic process, exonucleolytic (GO:0000738)
Genes: M02B7.2, gen-1, xrn-2, eri-1, R02D3.8, crn-4, xpg-1

## mitotic chromosome movement towards spindle pole (GO:0007079)
Genes: rod-1, ndc-80, knl-3, csc-1, spdl-1, icp-1

## rpn-6.1
Genes: rpn-6.2, let-70, ari-1.4

## peroxisome organization (GO:0007031)
Genes: prx-6, dyn-1, ctl-2, prx-1, fis-2, prx-11, prx-12, fis-1

## negative regulation of cell proliferation (GO:0008285)
Genes: snfc-5, cul-1, skr-2, lin-23, puf-6, aak-1

## positive regulation of metaphase/anaphase transition of meiotic cell cycle (GO:1902104)
Genes: etc-1, zyg-11, cul-2, elc-1, rbx-1

## F10G7.10
Genes: rpn-10, sgt-1, emb-30, vms-1, fbxl-2, stc-1, png-1

## response to misfolded protein (GO:0051788)
Genes: epi-1, aip-1, ooc-5, cup-2, tor-2

## positive regulation of anterior/posterior axon guidance (GO:1905488)
Genes: egl-20, mom-5, lin-18, cwn-1, mig-1

## positive regulation of sensory neuron axon guidance (GO:1905491)
Genes: egl-20, mom-5, lin-18, cwn-1, mig-1

## anterior/posterior axon guidance (GO:0033564)
Genes: cwn-2, lin-17, fmi-1, mau-2, lad-2

## positive regulation of mitotic metaphase/anaphase transition (GO:0045842)
Genes: gfi-3, apc-11, such-1, C06A8.6, sds-22, emb-30, cyb-3, nish-1

## positive regulation of cell division (GO:0051781)
Genes: rab-11.1, gon-4, syx-4, wrm-1, cyd-1

## germline cell cycle switching, mitotic to meiotic cell cycle (GO:0051729)
Genes: fbf-1, him-17, cye-1, mog-2, cdk-2

## feminization of hermaphroditic germ-line (GO:0040022)
Genes: cyn-4, mog-4, mog-3, mog-2, mog-1, mog-5

## negative regulation of lipid storage (GO:0010888)
Genes: sams-1, dhs-28, daf-2, daf-22, nog-1

## negative regulation of transcription factor import into nucleus (GO:0042992)
Genes: dkf-2, daf-18, ddl-2, daf-2, ftt-2, ddl-1

## negative regulation of protein localization to nucleus (GO:1900181)
Genes: daf-2, daf-28, ftt-2, wts-1, zmp-2, kgb-1, vhp-1, lab-1

## negative regulation of dauer entry (GO:1905910)
Genes: egl-3, daf-2, daf-28, ins-3, kpc-1, ins-2, ins-6, ins-4

## regulation of cell morphogenesis (GO:0022604)
Genes: sax-7, daf-4, sqv-3, mnr-1, sma-6, kpc-1, dbl-1, dma-1

## BMP signaling pathway (GO:0030509)
Genes: daf-4, unc-129, tig-2, sma-6, sma-3, dbl-1, drag-1

## regulation of insulin receptor signaling pathway (GO:0046626)
Genes: daf-28, daf-10, ins-1, ins-18, nog-1, osm-3, pptr-1, daf-6

## regulation of non-motile cilium assembly (GO:1902855)
Genes: daf-19, dyf-5, ttx-1, osm-3, nubp-1, kap-1

## protein export from nucleus (GO:0006611)
Genes: par-5, ran-5, xpo-7, xpo-2, hsp-90

## regulation of transcription factor import into nucleus (GO:0042990)
Genes: dkf-2, daf-18, dkf-1, daf-2, daf-28, plc-1, egl-30

## N-terminal protein amino acid acetylation (GO:0006474)
Genes: Y38A10A.7, natc-2, natb-1, natc-1, hpo-29, F30F8.10, daf-31, cra-1

## positive regulation of cell size (GO:0045793)
Genes: spe-10, wts-1, sma-4, sma-3, sma-1, dbl-1

## pre-miRNA processing (GO:0031054)
Genes: lin-28, drsh-1, ddx-17, ddx-23, dcr-1, pup-2

## purine ribonucleotide metabolic process (GO:0009150)
Genes: gmpr-1, dcs-1, ntp-1, uda-1, adss-1, figl-1

## positive regulation of ovulation (GO:0060279)
Genes: pat-3, myo-3, pat-4, unc-15, deb-1, lin-3, unc-112, unc-52

## response to amino acid (GO:0043200)
Genes: che-1, ragc-1, sesn-1, gcy-22, lmtr-2, raga-1, deg-1, daf-15

## regulation of protein localization to synapse (GO:1902473)
Genes: dhc-1, gar-3, gex-3, unc-104, egl-30, sam-10, unc-73, wve-1

